Phenotype: optic disk coloboma
Species: Mus musculus
Database: Mouse Genome Informatics, Mammalian Phenotype annotations of single-gene genotypes
Description: congenital defect of the optic disk in which some part of the structure is absent
Identifier: MP:0010716
Synonyms: coloboma of the optic disc; ODC; optic disc coloboma
Parent terms: is a coloboma; is a abnormal optic disk morphology

Genes whose perturbation gives this phenotype (1):
- Pax2 (paired box 2): Pax2<Opdc>/Pax2<+> PMID:11929848
